Disease: Brown-Vialetto-van Laere syndrome 2
Species: Homo sapiens
Database: GenCC gene-disease validity submissions
Identifier: MONDO:0013867

Genes (1):
- SLC52A2 (solute carrier family 52 member 2): definitive (autosomal recessive, ClinGen) PMID:20463145 PMID:22740598; strong (autosomal recessive, Genomics England PanelApp); strong (autosomal recessive, Labcorp Genetics (formerly Invitae)) PMID:22740598 PMID:24253200; strong (autosomal recessive, PanelApp Australia); 2 more
